# brain-derived neurotrophic factor receptor signaling pathway

Organism: Macaca mulatta
Source: Gene Ontology annotations
Aspect: biological process
Evidence codes: IEA electronic annotation

The series of molecular signals generated as a consequence of a brain-derived neurotrophic factor receptor binding to one of its physiological ligands.

Genes annotated directly (2):
- NFATC4 (nuclear factor of activated T cells 4): involved in, IEA
- NTRK2 (neurotrophic receptor tyrosine kinase 2): involved in, IEA

Identifier: GO:0031547
Synonyms: BDNF receptor signaling pathway; BDNF signalling pathway; brain-derived neurotrophic factor receptor signalling pathway
Parent terms: is a cell surface receptor protein tyrosine kinase signaling pathway
